Organism: Homo sapiens
Source: GenCC gene-disease validity submissions

Genes (1):
- CYP11B2 (cytochrome P450 family 11 subfamily B member 2): moderate (autosomal recessive, Ambry Genetics); definitive (autosomal recessive, Natera)

Disease: corticosterone methyloxidase type 1 deficiency
Identifier: MONDO:0008751
